steroid binding
Mus musculus, Gene Ontology annotations

Binding to a steroid, any of a large group of substances that have in common a ring system based on 1,2-cyclopentanoperhydrophenanthrene.

Identifier: GO:0005496
Parent terms: is a lipid binding
Child terms with annotated genes: vitamin D binding (4); sterol binding (66); lithocholic acid binding (3); chenodeoxycholic acid binding (1); estradiol binding (4); steroid hormone binding (7)
Aspect: molecular function
Evidence codes: IBA biological aspect of ancestor; IDA direct assay; IEA electronic annotation; IMP mutant phenotype; IPI physical interaction; ISO sequence orthology; ISS sequence or structural similarity

Genes annotated directly (10):
- Akr1c21 (aldo-keto reductase family 1, member C21): enables, IMP PMID:20124700
- Nr3c1 (nuclear receptor subfamily 3, group C, member 1): enables, IEA; ISS; ISO
- Gper1 (G protein-coupled estrogen receptor 1): enables, ISS; IBA; IEA; ISO
- Hsd11b2 (hydroxysteroid 11-beta dehydrogenase 2): enables, ISO; IEA
- Serpina6 (serine (or cysteine) peptidase inhibitor, clade A, member 6): enables, IMP PMID:16980625; IDA PMID:8039711; IEA; ISO
- Hsd11b1 (hydroxysteroid 11-beta dehydrogenase 1): enables, IBA; ISO
- Esr1 (estrogen receptor 1 (alpha)): enables, IEA; ISS; ISO
- Scgb1b27 (secretoglobin, family 1B, member 27): enables, IPI with testosterone PMID:6541906; IPI with testosterone PMID:9673774
- Nr3c2 (nuclear receptor subfamily 3, group C, member 2): enables, IDA PMID:11809749; ISO; IEA
- Esr2 (estrogen receptor 2 (beta)): enables, IEA; ISS; ISO

Genes annotated directly: enables, ISO (13):
Hsd3b1, Ugt1a7c, Igf1, Hsd17b10, Gstm1, Ugt1a8, Cyp11b1, Hsd3b4, Hsd3b9, Slc22a2, Hsd3b5, Ugt1a9, Cyp3a13

Genes annotated directly: enables, IEA; ISO (4):
Pgr, Atp1a2, Hsd17b1, Ugt1a1

Genes annotated directly: enables, IEA (4):
Ar, Esrrb, Esrra, Esrrg

Genes annotated directly: enables, IBA (10):
- Paqr7 (progestin and adipoQ receptor family member VII)
- Scgb1b3 (secretoglobin, family 1B, member 3)
- Scgb1b24 (secretoglobin, family 1B, member 24)
- Scgb1b20 (secretoglobin, family 1B, member 20)
- Scgb1b30 (secretoglobin, family 1B, member 30)
- Scgb1b12 (secretoglobin, family 1B, member 12)
- Shbg (sex hormone binding globulin)
- Scgb1b10 (secretoglobin, family 1B, member 10)
- Scgb1b19 (secretoglobin, family 1B, member 19)
- Paqr8 (progestin and adipoQ receptor family member VIII)

Further genes annotated to more specific terms (75):
Vma12 Osbpl7 Gas1 Rorc Osbp2 Rora Osbpl10 Vdr Gpr141 Nr1h4 Osbpl5 Tmem97 Sult2b1 Rela Nfe2l1 Crp Scap Insig2 Cd81 Ninj2 Anxa6 Cyp2r1 Ephx1 Atp1a1 Erlin1
Apoa2 Osbpl2 Scp2 Stard3nl Stard5 Atp5po Star Fabp1 Stard3 Tulp3 Gpr141b Npc1 Stard6 Comp Sting1 Npc2 Gpr183 Sidt1 Stard4 Slc38a9 Osbpl9 Osbp Soat1 Gc Apoa1
Smo Gramd1b Osbpl1a Syp Scarb2 Pmp2 Gramd1c Apod Tspo2 Gramd1a Pikfyve Soat2 Osbpl8 Vdac1 Prom2 Insig1 Gpr155 Cav1 Minar2 Osbpl6 Osbpl3 Vdac2 Ptch1 Osbpl11 Npc1l1
